cytoplasmic stress granule disassembly
Xenopus tropicalis, Gene Ontology annotations

The disaggregation of a cytoplasmic stress granule into its constituent protein and RNA parts.

Identifier: GO:0035617
Parent terms: is a protein-RNA complex disassembly; is a organelle disassembly
Aspect: biological process
Evidence codes: IBA biological aspect of ancestor; ISS sequence or structural similarity

Genes annotated directly (4):
- dyrk3 (dual specificity tyrosine-(Y)-phosphorylation regulated kinase 3): involved in, IBA
- faf2 (Fas associated factor family member 2): acts upstream of or within, ISS
- vcp (valosin containing protein): acts upstream of or within, ISS
- zfand1 (zinc finger AN1-type containing 1): involved in, IBA
